# Parietal foramina with clavicular hypoplasia ORPHA:251290

Organism: Homo sapiens
Source: Enrichr library Orphanet Augmented 2021
Set type: genes associated with a disease
Resource: http://www.orphadata.org/

Genes (101):
ADAMTS15 ADRA2C AJUBA AMOTL2 ARHGEF16 BAMBI BFSP1 BMP4 CAP2 CCND1 CD276 CDR2L CGB7 CPZ CRABP2 DAG1 DKK1 DLG5 DLX3 DSP DSTN EEF1A2 EN2 ENAH EPHA2
EPHB3 EPHB4 ERBB2 FIBCD1 FKBP10 FOXC1 FOXD1 FZD7 GATA6 GIPC1 GNG12 GPC1 GPX8 GRHL3 GULP1 HOXC10 HOXC11 HOXC13 HOXC5 HOXC6 HOXC8 HOXC9 IRX2-DT IRX3 IRX4
IRX5 KITLG KRT18 KRT8 LAPTM4B LYPD6 MACROH2A2 MATN3 MPP3 MSX2 NR2F2 NTF4 NUAK1 P3H4 PACSIN3 PARVA PERP PFN2 PITX2 PLCD3 PPIC PTGFRN PTPRU RHBDF1 SACK1B
SEMA3C SERPINH1 SERTAD4 SH3BP4 SIX4 SNX7 SP6 STC2 SYDE1 TBX2 TBX3 TEAD1 TEAD2 TEAD3 TEAD4 TENT5B TFAP2A TFAP2C THAP10 TMEM54 TPBG TUFT1 ULBP3 VAX2 YAP1
ZNF703
